Set: LMBRD2
Species: Homo sapiens
Database: Enrichr library BioPlex 2017
Set type: proteins that physically interact with the named protein or belong to its complex
Resource: http://bioplex.hms.harvard.edu/

Genes (14):
- C5AR2 (complement C5a receptor 2)
- DCAF15 (DDB1 and CUL4 associated factor 15)
- ERGIC3 (ERGIC and golgi 3)
- FPR2 (formyl peptide receptor 2)
- GNAI2 (G protein subunit alpha i2)
- GRPR (gastrin releasing peptide receptor)
- HTR2C (5-hydroxytryptamine receptor 2C)
- LPAR4 (lysophosphatidic acid receptor 4)
- LPAR6 (lysophosphatidic acid receptor 6)
- OPRM1 (opioid receptor mu 1)
- SLC2A5 (solute carrier family 2 member 5)
- SPACA1 (sperm acrosome associated 1)
- TACR1 (tachykinin receptor 1)
- VIPR2 (vasoactive intestinal peptide receptor 2)
